regulation of protein localization to adherens junction
Mus musculus, Gene Ontology annotations

Any process that modulates the frequency, rate or extent of protein localization to adherens junction. An adherens junction is a cell-cell junction composed of the epithelial cadherin-catenin complex at which the cytoplasmic face of the plasma membrane is attached to actin filaments.

Identifier: GO:1904702
Synonyms: regulation of protein localisation in cell-cell adherens junction; regulation of protein localisation to cell-cell adherens junction; regulation of protein localization in cell-cell adherens junction
Parent terms: is a regulation of protein localization to cell-cell junction
Regulates: regulates protein localization to adherens junction
Child terms with annotated genes: positive regulation of protein localization to adherens junction (1)
Aspect: biological process
Evidence codes: ISO sequence orthology

Genes annotated directly (1):
- Vcl (vinculin): involved in, ISO

Further genes annotated to more specific terms (1):
Dsg3
